# HOMEZ (homeobox and leucine zipper encoding)

Organism: Homo sapiens
Source: ChEA3 tissue library, circulatory
Content: genes co-expressed with the factor in samples of this tissue

Co-expressed genes (300):
PNPO, PEDS1, DCAKD, CFAP157, ZDHHC8BP, PRRT2, RPS3AP46, NUTF2, ZNF2, BICDL2, RPS13P2, ABC13-47656900H15.1, ANKRD36BP1, PPM1N, UBXN6, FAM110D, ARID3A, RP11-354K4.1, FAM124A, CNOT9, TBXA2R, AC006509.7, GDF11, GJD2, WDR36,
PDGFA, GCM1, TBX6, TTLL2, CTD-2369P2.10, HMGN2P17, EEF1A1P31, APOOL, DMWD, SLC25A48, SLC60A2P1, FKBP1C, FANCF, RP1-190J20.2, PCDHA5, SLITRK2, WNT3, TAPBP, HNF4A, CIAO3, OR7E162P, RAD52, UBTFL9, RP5-928E24.4, ARPC4,
ADH6, PDZD7, SCUBE1, AFMID, C19orf67, SIX3, INTS3, GRIN2A, METTL2A, Z97634.3, RP11-113I24.1, MYO3B, AC073055.2, BAP1, CELF5, AMER3, OR9Q1, HTATSF1P1, COG8, RAPGEF4, RP11-154D6.2, GRM3, LYPD4, UPK3BL1, CRB1,
LRTM1, ASB8, RP11-492D6.3, RP1-296G17.3, ZNF688, SLC29A4, GABBR2, SULT1A1, ZC3HAV1L, LYSMD1, NOG, AC013474.4, ZNF99, POTEI, ARX, NCR1, RP11-365F18.3, MIXL1, CIROZ, RP11-629F19.1, FKBP9P1, RP11-24B13.2, IFNL3P1, NEK8, PLAG1,
FZD5, MAX, SLC35F1, CEP41, GGT6, STK31, RND1, ASIC2, EIF5AL1, KB-1980E6.2, TBR1, AC004386.4, CNOT7, LRRC4C, ETV6, DLX6, CACNA1E, KAT7, PCNX2, UBTFL11, SLC4A1, RP13-93L13.2, ITPRIPL1, AC013470.8, DCD,
NKX3-1, UNGP1, ARHGEF26, AC091493.1, KLHDC7A, TTC39C, MARCHF6, MIX23, IQCN, RP11-401N16.2, GBP1P1, LLNLF-187D8.1, OR51E2, C2orf68, PPIL6, ZC3HAV1, BCL10, ZNF285, SLC7A9, LIN52, BTN3A2, ARF6, ABC7-42418200C9.1, ELAVL3, CNEP1R1,
SLC17A8, FAR2P1, CREG2, SYT12, IL1RAPL1, ZNF462, NMD3, AARS1P1, ABC12-47043100G14.2, ABHD17AP7, AC003958.6, AC004062.2, AC004866.1, AC005040.3, AC005042.1, AC005176.1, AC005176.3, AC005178.1, AC005626.3, AC005741.2, AC005777.3, AC005794.1, AC006070.12, AC006133.7, AC006328.1,
AC006328.9, AC006335.10, AC006390.4, AC006499.9, AC007115.3, AC007322.1, AC007322.3, AC007322.5, AC007742.3, AC007967.2, AC007967.4, AC008622.1, AC008641.1, AC008984.7, AC009161.1, LINC03052, AC009237.6, AC009477.7, AC009480.4, AC009491.1, AC009892.2, AC009947.5, AC009969.1, AC010086.5, AC010141.1,
AC010141.6, AC010141.8, AC010154.2, AC010518.2, AC010518.3, AC011233.2, AC011380.1, AC012005.2, AC012075.1, AC012363.1, AC013410.2, AC013442.1, AC015818.6, AC016734.1, AC018696.4, AC018880.1, AC018902.1, AC019185.3, AC022210.1, AC023274.4, AC023274.6, AC024082.3, AC026449.1, AC027124.2, AC027124.3,
AC053503.2, AC055866.1, AC062016.3, AC063956.1, AC063956.2, AC068287.1, AC069499.1, AC073130.2, AC073464.6, AC078974.2, AC087499.8, AC087651.1, AC090955.5, AC091069.1, AC091304.1, AC092170.1, AC092601.1, AC092628.3, AC097463.2, AC097499.2, AC098784.1, AC103563.3, AC103563.6, AC104581.1, AC105009.1,
AC106901.1, AC112719.1, AC114755.2, AC126407.1, AC127391.3, AC133104.2, AC136616.3, AC137675.1, AC138623.1, AC171558.2, ADAM20P3, AF196972.10, AF228730.5, AF238380.8, AGPAT5P1, AL031601.4, AL049872.1, AL135842.1, AL138751.1, AL158839.1, AL162426.1, AL356135.1, AL591704.7, AL645922.1, AP000244.11,
AP000350.8, AP000567.27, AP000648.3, AP000705.6, AP000859.4, AP001506.1, AP001888.1, AP006294.2, AP1B1P2, APOOP3, ARAFP1, ARAFP2, ARAFP3, ARL2BPP7, ARL2BPP8, ARL5AP1, ATP5MC1P8, ATP6V0E1P4, B3GNT2P1, BCRP9, BNIP3P31, BOD1P2, BOLA3P1, BPY2DP, BRD9P1
